Phenotype: short Tomes' process
Species: Mus musculus
Database: Mouse Genome Informatics, Mammalian Phenotype annotations of single-gene genotypes
Description: decreased length of the pyramidal extension at the apical pole of a secretory ameloblast that plays an important role in organizing the enamel crystals into a complex network of rod (prism) and interrod enamel
Identifier: MP:0030513
Synonyms: short Tomes' processes
Parent terms: is a abnormal Tomes' process morphology

Genes whose perturbation gives this phenotype (1):
- Amelx (amelogenin, X-linked): Amelx<tm1Msnd>/Amelx<tm1Msnd> PMID:16707492; Amelx<tm2Msnd>/Amelx<tm2Msnd> PMID:16707492
